GO term: monoamine transmembrane transporter activity
Species: Mus musculus
Database: Gene Ontology annotations
Description: Enables the transfer of monoamines, organic compounds that contain one amino group that is connected to an aromatic ring by an ethylene group (-CH2-CH2-), from one side of a membrane to the other.
Identifier: GO:0008504
Parent terms: is a active transmembrane transporter activity
Child terms with annotated genes: dopamine:sodium symporter activity (4); norepinephrine:sodium symporter activity (3); serotonin:sodium:chloride symporter activity (3); monoamine:proton antiporter activity (4)
Aspect: molecular function
Evidence codes: IBA biological aspect of ancestor; IDA direct assay; IEA electronic annotation; IMP mutant phenotype; ISO sequence orthology; ISS sequence or structural similarity; TAS traceable author statement

Genes annotated directly (9):
- Slc18a3 (solute carrier family 18 (vesicular monoamine), member 3): enables, TAS PMID:9427309
- Slc22a1 (solute carrier family 22 (organic cation transporter), member 1): enables, IDA PMID:24961373; IDA PMID:35469921; ISS; ISO; 1 more
- Slc22a2 (solute carrier family 22 (organic cation transporter), member 2): enables, ISS; ISO; IEA
- Slc22a3 (solute carrier family 22 (organic cation transporter), member 3): enables, IMP PMID:18513366; ISO; IEA
- Slc29a3 (solute carrier family 29 (nucleoside transporters), member 3): enables, ISS; IEA; ISO
- Slc29a4 (solute carrier family 29 (nucleoside transporters), member 4): enables, IMP (occurs in brain; has input serotonin; occurs in brain; has input dopamine; occurs in brain) PMID:20858707; IMP (has target start location external side of plasma membrane; has target end location cytoplasmic side of plasma membrane; has input serotonin; occurs in choroid plexus; has input dopamine) PMID:23255610; IMP PMID:23255610; ISS; 3 more
- Slc6a2 (solute carrier family 6 (neurotransmitter transporter, noradrenalin), member 2): enables, IMP (occurs in brain; has input noradrenaline) PMID:20858707; IEA; ISO PMID:16024787
- Slc6a3 (solute carrier family 6 (neurotransmitter transporter, dopamine), member 3): enables, IMP (occurs in brain; has input dopamine) PMID:20858707; IEA; ISO PMID:16024787
- Slc6a4 (solute carrier family 6 (neurotransmitter transporter, serotonin), member 4): enables, IMP (occurs in brain; has input serotonin) PMID:20858707; IEA; ISO PMID:16024787

Further genes annotated to more specific terms (3):
Slc18a1 Slc18a2 Slc18b1
